# inter-male aggressive behavior

Organism: Mus musculus
Source: Gene Ontology annotations
Aspect: biological process
Evidence codes: IMP mutant phenotype

Aggressive behavior based on competition between males of the same species over access to resources such as females, dominance, status, etc. and characterized by noise, threats, and is often less injurious.

Genes annotated directly (3):
- Trpc2 (transient receptor potential cation channel, subfamily C, member 2): acts upstream of or within, IMP PMID:11823606
- Kirrel3 (kirre like nephrin family adhesion molecule 3): acts upstream of or within, IMP PMID:23637329
- Gcnt4 (glucosaminyl (N-acetyl) transferase 4, core 2 (beta-1,6-N-acetylglucosaminyltransferase)): acts upstream of or within, IMP PMID:19349303

Identifier: GO:0002121
Synonyms: inter-male aggression
Parent terms: is a aggressive behavior
